ATP-dependent NAD(P)H-hydrate dehydratase activity
Mus musculus, Gene Ontology annotations

Catalysis of the reaction: (6S)-6beta-hydroxy-1,4,5,6-tetrahydronicotinamide adenine dinucleotide + ATP = ADP + H+ + NAD(P)H + phosphate.

Identifier: GO:0047453
Synonyms: ATP-dependent H(4)NAD(P)OH dehydratase activity; ATP-dependent H4NAD(P)OH dehydratase activity
Parent terms: is a hydro-lyase activity
Aspect: molecular function
Evidence codes: EXP inferred from experiment; IBA biological aspect of ancestor; IEA electronic annotation; ISO sequence orthology

Genes annotated directly (1):
- Naxd (NAD(P)HX dehydratase): enables, EXP PMID:21994945; IEA; ISO; IBA
